Organism: Homo sapiens
Source: miEAA, miRWalk Diseases mature

microRNAs (23):
- hsa-let-7b-3p
- hsa-let-7b-5p
- hsa-miR-101-3p
- hsa-miR-122-5p
- hsa-miR-126-3p
- hsa-miR-130a-3p
- hsa-miR-145-5p
- hsa-miR-146a-5p
- hsa-miR-155-5p
- hsa-miR-15a-5p
- hsa-miR-15b-5p
- hsa-miR-16-5p
- hsa-miR-193b-3p
- hsa-miR-196a-5p
- hsa-miR-199a-5p
- hsa-miR-199b-5p
- hsa-miR-203a-3p
- hsa-miR-218-5p
- hsa-miR-221-3p
- hsa-miR-222-3p
- hsa-miR-26a-5p
- hsa-miR-34a-5p
- hsa-miR-98-5p

microRNA set: Infection
